Structure: blood island
Species: Danio rerio
Database: Alliance of Genome Resources curated wild-type expression
Description: Nests of developing blood cells arising late in the segmentation period from the intermediate mass, and located in the anterior-ventral tail, just posterior to the yolk extension.
Identifier: ZFA:0000094
Synonyms: blood islands; posterior ICM
Parent terms: is a anatomical entity; is a portion of tissue; part of intermediate cell mass of mesoderm
Aspect: zebrafish anatomy

Genes expressed here (104):
- tfr1a (transferrin receptor 1a): (Pharyngula:Prim-5, RNA in situ) PMID:23416069
- alas2 (5'-aminolevulinate synthase 2): (Pharyngula:Prim-5, RNA in situ) PMID:33524530
- ldb1b (LIM domain binding 1b): (Pharyngula:Prim-5, RNA in situ) PMID:9507128
- ddx18 (DEAD-box helicase 18): (Pharyngula:Prim-5, RNA in situ) PMID:21653321
- hax1 (HCLS1 associated protein X-1): (Pharyngula:Prim-5, RNA in situ) PMID:32327498
- gars1 (glycyl-tRNA synthetase 1): (Pharyngula:Prim-5, RNA in situ) PMID:27008886
- kdm6al (lysine (K)-specific demethylase 6A, like): (Segmentation:26+ somites, RNA in situ) PMID:29378332
- hscb (HscB mitochondrial iron-sulfur cluster cochaperone): (Pharyngula:Prim-5, RNA in situ) PMID:32634119
- ptprc (protein tyrosine phosphatase receptor type C): (Pharyngula:Prim-5, RNA in situ) PMID:18417622
- sparc (secreted protein, acidic, cysteine-rich (osteonectin)): (Pharyngula:Prim-5, RNA in situ) PMID:23183322
- nusap1 (nucleolar and spindle associated protein 1): (Pharyngula:Prim-5, RNA in situ) PMID:21203972
- slc4a1a (solute carrier family 4 member 1a (Diego blood group)): (Pharyngula:Prim-5, RNA in situ) PMID:42269271; (Pharyngula:Prim-5, RNA in situ) PMID:21330472
- hbbe1.1 (hemoglobin beta embryonic-1.1): (Pharyngula:Prim-5, RNA in situ) PMID:24357328; (Pharyngula:Prim-5, RNA in situ) PMID:19777587; 2 more
- blvra (biliverdin reductase A): (Pharyngula:Prim-5, RNA in situ) PMID:27760386
- glrx5 (glutaredoxin 5 homolog (S. cerevisiae)): (Pharyngula:Prim-5, RNA in situ)
- zrsr2 (zinc finger (CCCH type), RNA-binding motif and serine/arginine rich 2): (Pharyngula:Prim-5, RNA in situ) PMID:36142581
- sod2 (superoxide dismutase 2, mitochondrial): (Pharyngula:Prim-5, RNA in situ) PMID:25385799
- mpx (myeloid-specific peroxidase): (Segmentation:26+ somites, RNA in situ) PMID:23599728; (Pharyngula:Prim-5, RNA in situ) PMID:25044883; 4 more
- mfap4.1 (microfibril associated protein 4, tandem duplicate 1): (Pharyngula:Prim-5, RNA in situ) PMID:20424185
- gata1a (GATA binding protein 1a): (Pharyngula:Prim-5, RNA in situ) PMID:33524530; (Pharyngula:Prim-5, RNA in situ) PMID:27118402; 13 more
- kdrl (kinase insert domain receptor like): (Pharyngula:Prim-5, RNA in situ) PMID:25119047
- klf17 (KLF transcription factor 17): (Pharyngula:Prim-5, RNA in situ)
- lmo2 (LIM domain only 2 (rhombotin-like 1)): (Segmentation:26+ somites, RNA in situ) PMID:18627109
- trim33 (tripartite motif containing 33): (Pharyngula:Prim-5, RNA in situ)
- tfec (transcription factor EC): (Pharyngula:Prim-5, RNA in situ) PMID:27402973
- spi1b (Spi-1 proto-oncogene b): (Pharyngula:Prim-5, RNA in situ) PMID:27260753
- p2ry12 (purinergic receptor P2Y12): (Pharyngula:Prim-5, RNA in situ) PMID:32555443
- ikzf1 (IKAROS family zinc finger 1 (Ikaros)): (Pharyngula:Prim-5, RNA in situ) PMID:25044883; (Segmentation:26+ somites, RNA in situ) PMID:21421851
- hbae1.1 (hemoglobin, alpha embryonic 1.1): (Segmentation:26+ somites, RNA in situ) PMID:19168679
- slc25a38a (solute carrier family 25 member 38a): (Pharyngula:Prim-5, RNA in situ) PMID:26821380
- kcnj15 (potassium inwardly rectifying channel subfamily J member 15): (Pharyngula:Prim-5, RNA in situ) PMID:34558132
- tie1 (tyrosine kinase with immunoglobulin-like and EGF-like domains 1): (Pharyngula:Prim-5, RNA in situ) PMID:19880500
- slc25a38b (solute carrier family 25 member 38b): (Pharyngula:Prim-5, RNA in situ) PMID:26821380
- cahz (carbonic anhydrase): (Pharyngula:Prim-5, RNA in situ)
- gpr161a (G protein-coupled receptor 161a): (Pharyngula:Prim-5, RNA in situ) PMID:31884103
- frem1b (Fras1 related extracellular matrix 1b): (Pharyngula:Prim-5, RNA in situ) PMID:20419147
- bmpr2a (bone morphogenetic protein receptor type 2a): (Pharyngula:Prim-5, RNA in situ) PMID:18222420
- si:dkeyp-97a10.2 (si:dkeyp-97a10.2): (Pharyngula:Prim-5, RNA in situ) PMID:19308258
- arpc1b (actin related protein 2/3 complex, subunit 1B): (Pharyngula:Prim-5, RNA in situ) PMID:29127144
- skp2 (S-phase kinase-associated protein 2, E3 ubiquitin protein ligase): (Pharyngula:Prim-5, RNA in situ)
- ets1 (ETS proto-oncogene 1, transcription factor): (Pharyngula:Prim-5, RNA in situ)
- sh3gl1b (SH3-domain GRB2-like 1b): (Segmentation:26+ somites, RNA in situ) PMID:18413315; (Pharyngula:Prim-5, RNA in situ) PMID:18413315
- rasgrp3 (RAS guanyl releasing protein 3 (calcium and DAG-regulated)): (Pharyngula:Prim-5, RNA in situ) PMID:19308258
- gfi1b (growth factor independent 1B transcriptional repressor): (Pharyngula:Prim-5, RNA in situ) PMID:27432513
- slc25a37 (solute carrier family 25 member 37): (Pharyngula:Prim-5, RNA in situ) PMID:16511496
- cebpa (CCAAT enhancer binding protein alpha): (Segmentation:26+ somites, RNA in situ) PMID:29634367
- birc5b (baculoviral IAP repeat containing 5b): (Pharyngula:Prim-5, RNA in situ) PMID:19151781
- yrk (Yes-related kinase): (Pharyngula:Prim-5, RNA in situ) PMID:19308258
- etv6 (ETS variant transcription factor 6): (Pharyngula:Prim-5, RNA in situ); (Pharyngula:Prim-5, RNA in situ) PMID:25281506
- spns2 (SPNS lysolipid transporter 2, sphingosine-1-phosphate): (Pharyngula:Prim-5, RNA in situ) PMID:19074308
- adarb1b (adenosine deaminase RNA specific B1b): (Pharyngula:Prim-5, RNA in situ)
- hbbe3 (hemoglobin beta embryonic-3): (Pharyngula:Prim-5, RNA in situ) PMID:23032194
- klf6a (KLF transcription factor 6a): (Pharyngula:Prim-5, RNA in situ) PMID:26015096
- csf3r (colony stimulating factor 3 receptor): (Pharyngula:Prim-5, RNA in situ) PMID:19139076
- id:ibd2600 (id:ibd2600): (Pharyngula:Prim-5, RNA in situ)
- cela1.3 (chymotrypsin like elastase family member 1, tandem duplicate 3): (Pharyngula:Prim-5, RNA in situ)
- rac2 (Rac family small GTPase 2): (Pharyngula:Prim-5, RNA in situ) PMID:32198141
- fli1 (Fli-1 proto-oncogene, ETS transcription factor): (Pharyngula:Prim-5, RNA in situ) PMID:24327603; (Segmentation:26+ somites, RNA in situ) PMID:15520368
- lcp1 (lymphocyte cytosolic protein 1 (L-plastin)): (Pharyngula:Prim-5, RNA in situ) PMID:19168679; (Pharyngula:Prim-5, RNA in situ) PMID:29447387
- mpeg1.1 (macrophage expressed 1, tandem duplicate 1): (Pharyngula:Prim-5, RNA in situ) PMID:20424185
- hbae3 (hemoglobin alpha embryonic-3): (Pharyngula:Prim-5, RNA in situ) PMID:33524530; (Pharyngula:Prim-5, RNA in situ)
- klf3 (KLF transcription factor 3): (Pharyngula:Prim-5, RNA in situ) PMID:26015096
- tjp1a (tight junction protein 1a): (Pharyngula:Prim-5, RNA in situ) PMID:17632043
- kif11 (kinesin family member 11): (Pharyngula:Prim-5, RNA in situ) PMID:24327603
- gata2a (GATA binding protein 2a): (Segmentation:26+ somites, RNA in situ) PMID:35429189; (Pharyngula:Prim-5, RNA in situ) PMID:23032194
- sox32 (SRY-box transcription factor 32): (Pharyngula:Prim-5, RNA in situ) PMID:21726513
- dact2 (dishevelled binding antagonist of beta catenin 2): (Pharyngula:Prim-5, RNA in situ) PMID:15459392
- sh3gl3b (SH3-domain GRB2-like 3b): (Pharyngula:Prim-5, RNA in situ) PMID:19308258
- adam12b (ADAM metallopeptidase domain 12b): (Pharyngula:Prim-5, RNA in situ) PMID:27185351
- prmt9 (protein arginine methyltransferase 9): (Pharyngula:Prim-5, RNA in situ) PMID:41260215
- mcamb (melanoma cell adhesion molecule b): (Pharyngula:Prim-5, RNA in situ)
- itga4 (integrin subunit alpha 4): (Pharyngula:Prim-5, RNA in situ) PMID:31582646
- tnfrsf1b (tumor necrosis factor receptor superfamily, member 1B): (Pharyngula:Prim-5, RNA in situ) PMID:24567948
- hapln1b (hyaluronan and proteoglycan link protein 1b): (Pharyngula:Prim-5, RNA in situ); (Pharyngula:Prim-5, RNA in situ) PMID:19308258
- tal1 (T-cell acute lymphocytic leukemia 1): (Segmentation:26+ somites, RNA in situ) PMID:35429189; (Pharyngula:Prim-5, RNA in situ) PMID:19864643; 1 more
- myb (MYB proto-oncogene, transcription factor): (Pharyngula:Prim-5, RNA in situ) PMID:33763998; (Pharyngula:Prim-5, RNA in situ) PMID:18417622; 2 more
- cxcr3.2 (C-X-C motif chemokine receptor 3, tandem duplicate 2): (Pharyngula:Prim-5, RNA in situ) PMID:20424185
- dub (duboraya): (Pharyngula:Prim-5, RNA in situ) PMID:17013396
- kdm6a (lysine demethylase 6A): (Segmentation:26+ somites, RNA in situ) PMID:29378332
- nrros (negative regulator of reactive oxygen species): (Pharyngula:Prim-5, RNA in situ) PMID:19308258
- ptpn6 (protein tyrosine phosphatase non-receptor type 6): (Pharyngula:Prim-5, RNA in situ) PMID:20424185
- mllt3 (MLLT3 super elongation complex subunit): (Segmentation:26+ somites, RNA in situ) PMID:35429189
- fgd5a (FYVE, RhoGEF and PH domain containing 5a): (Pharyngula:Prim-5, RNA in situ) PMID:19308258
- adora2b (adenosine A2b receptor): (Pharyngula:Prim-5, RNA in situ) PMID:25870200
- sv2 (synaptic vesicle glycoprotein 2): (Pharyngula:Prim-5, RNA in situ)
- arhgap29a (Rho GTPase activating protein 29a): (Pharyngula:Prim-5, RNA in situ) PMID:19308258
- bmpr2b (bone morphogenetic protein receptor type 2b): (Pharyngula:Prim-5, RNA in situ) PMID:18222420
- ldb2a (LIM domain binding 2a): (Pharyngula:Prim-5, RNA in situ) PMID:19308258
- hmbsb (hydroxymethylbilane synthase, b): (Pharyngula:Prim-5, RNA in situ)
- bcl2l1 (BCL2 like 1): (Pharyngula:Prim-5, RNA in situ) PMID:22537491
- snx3 (sorting nexin 3): (Pharyngula:Prim-5, RNA in situ) PMID:23416069
- eng (endoglin): (Pharyngula:Prim-5, RNA in situ) PMID:32538908
- wu:fc25e04 (wu:fc25e04): (Pharyngula:Prim-5, RNA in situ) PMID:19308258
- pdcd2 (programmed cell death 2): (Pharyngula:Prim-5, RNA in situ) PMID:22800338
- bmper (BMP binding endothelial regulator): (Pharyngula:Prim-5, RNA in situ) PMID:31064821
- pip5k1bb (phosphatidylinositol-4-phosphate 5-kinase, type I, beta b): (Pharyngula:Prim-5, RNA in situ) PMID:30321068
- runx1 (RUNX family transcription factor 1): (Pharyngula:Prim-5, RNA in situ) PMID:23183322; (Pharyngula:Prim-5, RNA in situ) PMID:24165894; 1 more
- wu:fd56d05 (wu:fd56d05): (Pharyngula:Prim-5, RNA in situ) PMID:19308258
- bcas2 (BCAS2 pre-mRNA processing factor): (Pharyngula:Prim-5, RNA in situ) PMID:30482793
- mafbb (v-maf avian musculoaponeurotic fibrosarcoma oncogene homolog Bb): (Pharyngula:Prim-5, RNA in situ) PMID:19308258
- snx5 (sorting nexin 5): (Pharyngula:Prim-5, RNA in situ)
- drl (draculin): (Pharyngula:Prim-5, RNA in situ) PMID:25044883
- ezh2 (enhancer of zeste 2 polycomb repressive complex 2 subunit): (Pharyngula:Prim-5, RNA in situ) PMID:29447387
- socs1a (suppressor of cytokine signaling 1a): (Segmentation:26+ somites, RT-PCR) PMID:21421851; (Segmentation:26+ somites, RNA in situ) PMID:21421851; 1 more
